Phenotype: Transient neonatal diabetes mellitus
Organism: Homo sapiens
Source: Human Phenotype Ontology gene annotations
Identifier: HP:0008255
Parent terms: is a Neonatal insulin-dependent diabetes mellitus

Genes with this phenotype in their diseases (16):
- ABCC8 (ATP binding cassette subfamily C member 8): MODY (ORPHA:552, occasional); diabetes mellitus, transient neonatal, 2 (OMIM:610374); Transient neonatal diabetes mellitus (ORPHA:99886, frequent)
- APPL1 (adaptor protein, phosphotyrosine interacting with PH domain and leucine zipper 1): MODY (ORPHA:552, occasional)
- BLK (BLK proto-oncogene, Src family tyrosine kinase): MODY (ORPHA:552, occasional)
- CEL (carboxyl ester lipase): MODY (ORPHA:552, occasional)
- GCK (glucokinase): MODY (ORPHA:552, occasional)
- HNF1A (HNF1 homeobox A): MODY (ORPHA:552, occasional)
- HNF4A (hepatocyte nuclear factor 4 alpha): MODY (ORPHA:552, occasional)
- HYMAI (hydatidiform mole associated and imprinted): diabetes mellitus, transient neonatal, 1 (OMIM:601410); Transient neonatal diabetes mellitus (ORPHA:99886, frequent)
- INS (insulin): MODY (ORPHA:552, occasional)
- KCNJ11 (potassium inwardly rectifying channel subfamily J member 11): MODY (ORPHA:552, occasional); diabetes mellitus, transient neonatal, 3 (OMIM:610582, 1/4); Transient neonatal diabetes mellitus (ORPHA:99886, frequent)
- KLF11 (KLF transcription factor 11): MODY (ORPHA:552, occasional)
- NEUROD1 (neuronal differentiation 1): MODY (ORPHA:552, occasional)
- PAX4 (paired box 4): MODY (ORPHA:552, occasional)
- PDX1 (pancreatic and duodenal homeobox 1): MODY (ORPHA:552, occasional)
- PLAGL1 (PLAG1 like zinc finger 1): diabetes mellitus, transient neonatal, 1 (OMIM:601410); Transient neonatal diabetes mellitus (ORPHA:99886, frequent)
- ZFP57 (ZFP57 zinc finger protein): diabetes mellitus, transient neonatal, 1 (OMIM:601410); Transient neonatal diabetes mellitus (ORPHA:99886, frequent)

Genes in whose patients this phenotype was looked for and not seen (1):
- ABCC8 : maturity-onset diabetes of the young type 12 (OMIM:621196, 0/2)
